Familial Treacher Collins syndrome
Homo sapiens, Enrichr library Rare Diseases AutoRIF ARCHS4 Predictions

Set type: genes associated with a disease
Resource: https://amp.pharm.mssm.edu/geneshot/

Genes (200):
ABCF1, ABL1, ADGRL1, ADRA2C, AHCY, AIF1L, AKT1S1, ALDH4A1, ALYREF, ANKS6, AP3D1, ATAD3A, B4GALT2, BAG6, CAD, CARM1, CBS, CBX1, CBX2, CCDC86, CCT3, CDC25A, CDC34, CDC42BPB, CDC42EP1,
CDCA5, CDK16, CDT1, CHAF1A, CHD4, CHERP, CLUH, CNOT12, CSNK1E, CTB-50L17.10, DAG1, DAZAP1, DDX54, DHFR, DHX37, DVL1, E2F1, EEF2, EIF3B, EIF3C, EIF4G1, ENTR1, EPHB4, ERF, FBL,
FBXL19, FKBP4, FOXK2, GATAD2A, GCN1, GIPC1, GPATCH4, GPT2, GRHL3, GTF3C1, H2AX, HCFC1, HDGF, HNRNPA3, HNRNPAB, HNRNPD, HNRNPL, HNRNPUL1, ICMT, IGF2BP1, ILF3, INCENP, IPO4, JPT2, KHDRBS1,
KHSRP, KPNB1, LARP1, LMNB2, LOC102724560, LONP1, LZTS2, MAZ, MBD3, MCM4, MDC1, MRPL12, MTA1, MYBBP1A, MYBL2, NACC1, NECTIN1, NELFB, NME2, NOC2L, NOP14, NPM3, NR2F6, NT5DC2, PA2G4,
PAICS, PARP1, PCGF2, PDAP1, PDCD11, PELP1, PES1, PFAS, PHB1, PHF13, PIK3R2, PKMYT1, PPM1G, PPP1R14B, PPRC1, PRCC, PRDX6, PRMT1, PRPF19, PRRC2A, PRRC2B, PTBP1, PTMS, PYCR1, RAC3,
RANBP1, RANGAP1, RCC1, RCC2, RCOR2, RNF187, RPL12, RPL22, RPL27, RPL35, RPL35A, RPL36, RPL36A, RPL7A, RPL8, RPS10, RPS17, RPS7, RPSA, RRP1B, RRS1, RTKN, SAMD4B, SAPCD2, SCAF1,
SCRIB, SEPHS1, SERBP1, SETD1A, SHMT2, SLC1A5, SLC25A10, SMARCA4, SMARCC1, SMARCD1, SMO, SMPD4, SOX12, SPINDOC, SRM, SSRP1, STRN4, TBC1D16, TCF3, TCOF1, TEAD2, TEAD4, THOP1, TICRR, TMEM201,
TNPO2, TOMM20, TOMM40, TRAF4, TRAP1, TRIM28, TRIP6, TTLL12, U2AF2, UBA1, UBE2M, UBE2O, UBE2S, UBFD1, UBQLN4, URB1, VARS1, WDR5, YBX1, ZBTB12, ZC3H7B, ZMYND19, ZNF282, ZNF598, ZNF777
